Disease: Hallux Varus
Species: Rattus norvegicus
Database: Rat Genome Database disease ontology annotations
Description: Displacement of the great toe (HALLUX) towards the midline or away from the other TOES. It can be congenital or acquired.
Identifier: DOID:9002707
Synonyms: Metatarsus Primus Varus
Parent terms: is a Foot Deformities
Evidence codes: ISO sequence orthology

Genes annotated directly (2):
- Champ1 (chromosome alignment maintaining phosphoprotein 1): ISO from ClinVar PMID:25741868
- Fbn1 (fibrillin 1): ISO from ClinVar PMID:25741868
